microRNA set: AGGGGCA
Species: Mus musculus
Database: miEAA, miRBase Seed family mature

microRNAs (1):
mmu-miR-6953-5p
